# Corneal Dystrophy

Organism: Homo sapiens
Source: Enrichr library GeDiPNet 2023
Set type: genes associated with a disease
Resource: http://gedipnet.bicnirrh.res.in/

Genes (85):
- MBTPS2 (membrane bound transcription factor peptidase, site 2)
- SPAG1 (sperm associated antigen 1)
- JAG1 (jagged canonical Notch ligand 1)
- DNAAF5 (dynein axonemal assembly factor 5)
- OPN1MW (opsin 1, medium wave sensitive)
- DNAAF1 (dynein axonemal assembly factor 1)
- CFAP298 (cilia and flagella associated protein 298)
- DNAL1 (dynein axonemal light chain 1)
- GNAQ (G protein subunit alpha q)
- DRC2 (dynein regulatory complex subunit 2)
- CCDC40 (coiled-coil domain 40 molecular ruler complex subunit)
- ZMYND10 (zinc finger MYND-type containing 10)
- DNAH5 (dynein axonemal heavy chain 5)
- DNAAF4 (dynein axonemal assembly factor 4)
- CCDC39 (coiled-coil domain 39 molecular ruler complex subunit)
- DNAH1 (dynein axonemal heavy chain 1)
- MCIDAS (multiciliate differentiation and DNA synthesis associated cell cycle protein)
- CRYGD (crystallin gamma D)
- GNPTAB (N-acetylglucosamine-1-phosphate transferase subunits alpha and beta)
- ZEB1 (zinc finger E-box binding homeobox 1)
- SLC25A4 (solute carrier family 25 member 4)
- DNAAF2 (dynein axonemal assembly factor 2)
- COL1A1 (collagen type I alpha 1 chain)
- DNAAF19 (dynein axonemal assembly factor 19)
- RPGR (retinitis pigmentosa GTPase regulator)
- DNAI1 (dynein axonemal intermediate chain 1)
- NOD2 (nucleotide binding oligomerization domain containing 2)
- DNAJB13 (DnaJ heat shock protein family (Hsp40) member B13)
- ZNF469 (zinc finger protein 469)
- CRYBA4 (crystallin beta A4)
- COL8A2 (collagen type VIII alpha 2 chain)
- SLC4A11 (solute carrier family 4 member 11)
- CRYAA (crystallin alpha A)
- KRT3 (keratin 3)
- RSPH1 (radial spoke head component 1)
- COL5A1 (collagen type V alpha 1 chain)
- CCNO (cyclin O)
- ODAD1 (outer dynein arm docking complex subunit 1)
- DNAH11 (dynein axonemal heavy chain 11)
- ODAD3 (outer dynein arm docking complex subunit 3)
- PLOD1 (procollagen-lysine,2-oxoglutarate 5-dioxygenase 1)
- RSPH3 (radial spoke head 3)
- KRT16 (keratin 16)
- TGFBI (transforming growth factor beta induced)
- DNAAF6 (dynein axonemal assembly factor 6)
- ODAD4 (outer dynein arm docking complex subunit 4)
- OVOL2 (ovo like zinc finger 2)
- DNAAF3 (dynein axonemal assembly factor 3)
- CFAP300 (cilia and flagella associated protein 300)
- STK36 (serine/threonine kinase 36)
- DRC1 (dynein regulatory complex subunit 1)
- OFD1 (OFD1 centriole and centriolar satellite protein)
- COL18A1 (collagen type XVIII alpha 1 chain)
- DNAAF11 (dynein axonemal assembly factor 11)
- CRYGC (crystallin gamma C)
- CRYBB2 (crystallin beta B2)
- MAF (MAF bZIP transcription factor)
- GAS2L2 (growth arrest specific 2 like 2)
- GLA (galactosidase alpha)
- UBIAD1 (UbiA prenyltransferase domain containing 1)
- ODAD2 (outer dynein arm docking complex subunit 2)
- GJA8 (gap junction protein alpha 8)
- GRHL2 (grainyhead like transcription factor 2)
- EXOSC2 (exosome component 2)
- HYDIN (HYDIN axonemal central pair apparatus protein)
- DRC4 (dynein regulatory complex subunit 4)
- KRT17 (keratin 17)
- NME8 (NME/NM23 family member 8)
- KRT6B (keratin 6B)
- PRDM5 (PR/SET domain 5)
- TACSTD2 (tumor associated calcium signal transducer 2)
- AGK (acylglycerol kinase)
- DNAI2 (dynein axonemal intermediate chain 2)
- KRT6A (keratin 6A)
- CRYBB1 (crystallin beta B1)
- CHST6 (carbohydrate sulfotransferase 6)
- SLC4A4 (solute carrier family 4 member 4)
- RSPH9 (radial spoke head component 9)
- LRRC56 (leucine rich repeat containing 56)
- COL5A2 (collagen type V alpha 2 chain)
- AGBL1 (AGBL carboxypeptidase 1)
- KRT12 (keratin 12)
- RSPH4A (radial spoke head component 4A)
- OPN1LW (opsin 1, long wave sensitive)
- GNAS (GNAS complex locus)
